Organism: Candida parapsilosis CDC317
Source: Gene Ontology annotations
Aspect: molecular function
Evidence codes: IEA electronic annotation; IMP mutant phenotype

Genes annotated directly (2):
- ATC1: enables, IMP PMID:24922533
- NTC1: enables, IEA

GO term: alpha,alpha-trehalase activity
Catalysis of the reaction: alpha,alpha-trehalose + H2O = 2 D-glucose.
Identifier: GO:0004555
Parent terms: is a trehalase activity
